Organism: Mus musculus
Source: miEAA, miRTarBase mature

microRNAs (1):
- mmu-miR-149-5p

microRNA set: Aldoc
